p1 part of the pararubral nucleus
Mus musculus (genes given as human orthologs), Harmonizome dataset Allen Brain Atlas Adult Mouse Brain Tissue Gene Expression Profiles

Set type: tissue
Association: gene-tissue associations by differential expression of gene across tissues
Measurement: gene expression by in situ hybridization

High expression (297):
C8orf76, ZYG11A, TRNT1, CLPTM1L, POC1B, CYP2F1, HSDL1, OR51B6, INVS, ARHGAP29, BNIP2, TBC1D10B, SGMS1, SLCO1B3, SLC45A2, SLC45A1, THADA, SLC9B2, NDC1, ITGAE, STAM, OTOA, TMPRSS3, ISG20, ALDOC,
PLEKHA8, SURF6, KCNS3, BATF3, ISL2, FAM81B, DNAH5, TAOK3, ADGRV1, MRM3, PDCD1, RNPEP, NAP1L4, BCAS1, CCDC184, NT5E, GTF3C6, ADGB, NSUN4, LIX1, TEDDM1, OR5A1, MICOS10, EXD1, SLC37A2,
NLRP12, SLC10A1, ISCU, MAD2L1, ATP1B1, OSTM1, TCERG1, PIGL, CFAP251, KLHDC8A, MRPL21, SLC25A41, CCDC27, ITPRID1, TMEM81, VAV2, GRHL2, CES5A, DNAAF19, SPSB2, USPL1, TACC3, CHRNB3, GFRA4, CENPM,
TFR2, PPP3R2, TIMM8A, SRPX, CAND1, YDJC, PPTC7, CAPZA1, HPS3, PTGS1, ALG9, SLC6A16, NXPE3, MRPL18, GLTPD2, ZNF397, SHD, UGT1A4, STK39, TAS2R16, KNTC1, MBNL1, MIF, NEDD9, VPS4B,
MOB2, FSCN3, SLC6A3, CNKSR1, IQCJ, SETX, TIMM23, CHAF1A, PCDHB3, DNPEP, SPN, RECQL, NPAS1, QTGAL, NECAP1, TSPAN2, PRPF40B, DDX47, PIGY, B3GAT3, PDCD2, AMER1, PDCL3, RHOQ, TSPAN12,
HTR2B, CREBZF, FNIP2, PCDHB4, TRIM8, SELENOV, TICAM1, UBE2J1, AGPAT4, CCDC124, SLC18A2, TTLL10, UNC5B, FCF1, DIO1, DDC, ATAD3A, MAGEH1, PLB1, MIX23, GCH1, SNAPC5, TSLIG3C, KBTBD4, PTGER2,
CLGN, BBS4, PPA2, DBX1, NFS1, OXLD1, REG1B, SPAG9, ANTXR1, PIGQ, EYA3, MKRN2OS, EIF2B3, IL9R, SACK1D, SPESP1, GLRX, DYNC1H1, EIF4A2, ALK, OVCA2, CHCHD2, MORC4, PAF1, ZNF395,
IL22RA1, SLC6A19, NANOS3, RAD51, CCDC89, ADRA2C, ANGPTL3, OPALIN, AP5Z1, BBC3, ALDH1L1, ANGPTL1, PHLPP2, ASPSCR1, MYOF, PRSS21, NRIP2, PDE7A, CERS2, IARS2, RAB3GAP1, LRRC24, PCDH9, TDP1, NTSR1,
HINT3, SLC39A13, GUCY2C, CFAP97, ACADL, ERCC6L, HMX3, FBXO9, CHRNA4, DES, BPIFB3, INA, VWC2, MTO1, RASSF6, SCARB2, TOMM22, ACTL6A, DNHD1, ANG, ERGIC2, IGSF10, COPG2, NDUFA3, ZNF519,
PPIE, CYP11A1, HSPE1, PPP1R3A, AGGF1, RET, AJUBA, C9orf40, BOD1, NR2E3, SLC4A9, HMCES, RAB30, AXDND1, TNFAIP6, ACTR1A, IFITM3, BLOC1S5, TEKTL1, CRYAB, RCHY1, TEKT4, RABGEF1, COPZ2, FBXW10,
RIC3, UBE2V2, INTS4, LY6D, PHOSPHO2, OR4K1, NAA50, STAU2, PUSL1, JAM3, LIN52, COASY, ZNF667, ASB1, LSS, CNST, NME5, PAQR3, EDA2R, TBX6, HSF2BP, P2RX5, QRSL1, MEFV, PTPN7,
ASPA, C1orf174, VWC2L, MTOR, OR11H6, IL33, MARK4, MTMR2, FAM169A, MAGOHB, IL33R, LETMD1, ITPKC, EDN3, BZW1, NDOR1, NCAPG2, ZNF622, TXNRD3, KLHL1, NDUFB9, RIPK3

Low expression (278):
IFI44L, ALOX12, POF1B, TOMM40, TAAR6, HAS1, SHBG, SMAD3, SLC12A4, ECM2, SPTLC3, MGAT4A, FOXR1, IFIT1B, TM4SF4, EYA2, NRXN1, ZFYVE26, B3GNT2, RGMB, CACNA1S, NPR1, OR51A7, TEKT5, GCAT,
ADRA2A, SPTB, ARL15, PNRC2, BCDIN3D, HP, C1orf162, FRMD6, GRXCR2, C2orf81, TM2D2, CALML4, RNF169, ISLR2, IL5, SPATA21, TEX55, DPYD, PCDHGA3, KMO, PDZRN3, PRKAA2, GAB3, IL21R, PIEZO2,
HORMAD2, MRC2, DDN, SLC44A4, HOXC10, BCL2L11, PUS3, PABPC4L, C1QTNF3, TXLNB, ANGEL1, SSTR5, SDR42E1, LY96, OR5I1, TBX4, GBP4, OR13A1, TCP11L2, RILP, DAB2, CRYZ, LGI4, DPP3, NR3C1,
RBPMS, ALKBH1, TRIB1, NDP, PPIL6, IL18, OR1L8, ELP4, SPHK2, NOL4, ERMAP, C2orf80, CCL22, PRKD3, ULBP1, RUNX3, GCK, GM2A, HTR5A, LOXL4, CD300E, MYL2, LRRC18, SPMIP10, NME4,
SLC25A18, TAGLN2, C11orf96, PDLIM4, LAYN, SERINC4, VASN, BTBD9, DUSP18, B3GALT2, PRX, CREB3L2, RTL4, FNDC3B, PCDHGB7, MTPN, PTPMT1, TRDN, MSN, ATP4B, LDLRAD3, NADK, CD28, CALHM6, ADGRA2,
FAM228B, SCNN1A, RASL10A, PABPN1L, MYOZ1, CHST9, HOXC13, ARHGAP31, RBMX2, MUCL3, OR2T1, DNAJB13, DYRK1B, MORN2, CD70, MYO7A, CNOT8, PSMD8, BOLL, TBC1D22B, MPPED2, LRRC66, TTLL3, YIPF7, MYORG,
HABP2, S100A13, KCNMB1, SLC16A7, MSTN, SLC68A1, HSPB1, STARD13, GIMAP6, TMEM100, SMPX, EDNRB, LRRIQ3, NTRK1, ZNF446, PCDHGA1, OR13J1, PLA2G2F, TRPV2, ARID5A, GATA4, PRSS22, SLC3A2, TNRC18, ATP10B,
ARMC3, ARHGEF26, IZUMO1, FBN1, CRISPLD1, TERB2, MYO1E, C11orf86, AQP2, MAFB, SNAI2, NRAS, EGFR, HTR3A, REM2, ASTE1, PRADC1, SLC13A4, MAPK4, CIC, CFAP54, CCT6B, DCPH1, BCL9L, RS1,
TBL1X, CNOT4, HTRA4, XRCC1, MS4A1, COL7A1, HS1BP3, NAT2, PCDHGA7, TSPAN31, BTNL2, BSND, PCDHGB2, TMEM178A, AQP7, CALHM4, USP36, TBR1, FBXO48, ALPI, TNMD, DDX6, SKAP1, FYCO1, UBQLN3,
DMRTB1, SACK1A, TNFSF12, ADH1C, BAZ1A, IL23A, CADM1, LPAR5, SPEF2, KRT79, NAGK, ZIC1, DEF6, RBBP8, BDKRB2, NID2, CD36, CPED1, COX7A1, PNPLA1, CCL2, PXDN, TICAM2, HOXD13, TMPRSS11F,
LY6G5C, THBS2, CNKSR2, RPP25L, YAE1, GZMA, VEGFC, CCR10, CLEC12B, SLC22A6, LHX6, OR1S1, CDX2, KLHL6, G6PC2, MIOX, STK26, DRC5, PCDHGA6, COL8A2, BRMS1, POLR2E, PTPRR, MINDY4, TTR,
KIRREL2, DARS2, OTOR
